# ovarian germ cell cancer

Organism: Mus musculus
Source: Alliance of Genome Resources disease annotations
Evidence codes: IEA electronic annotation

An ovarian cancer that originates in the germ (egg) cells of the ovary.

Associated genes (1):
- Sall4 (spalt like transcription factor 4): marker via orthology, IEA based on SALL4 (Hsa)

Identifier: DOID:2156
Synonyms: germ cell neoplasm of ovary; germ cell tumor of ovary
Parent terms: is a ovarian cancer; is a germ cell cancer
